Organism: Homo sapiens
Source: KEA3, GTEx.coexp library
Content: genes co-expressed with the kinase across GTEx samples

Co-expressed genes (300):
C16orf89, CLIC2, NXF1, POFUT2, CD93, ARHGAP8, ARAP3, GNG11, GIMAP8, COL4A3, ODF2L, PTCSC2, MED12, TIMP3, SHROOM4, WDR86, TTC14, POLI, NPC2, AKT2, IL3RA, CLK1, ESAM, TAL1, ZNF114,
ARHGAP29, RBMS2, CD34, PARM1, LIFR, LNCNEF, LCN12, COL23A1, GIMAP5, LINC01444, NPNT, INPP5J, ELK3, CHKB, DOCK6, ZNF76, RIPOR1, KDR, TIE1, COX4I2, DNAAF4, LINC01571, UBA7, DDX5, MYO15B,
WDR72, GPX3, DLL4, GOLGA8M, GPR4, HID1-AS1, LRP5L, IFT140, NOD1, BCAM, PRPF3, ADGRL2, PAN2, SUCNR1, SRSF7, ECSCR, CMAHP, C1QTNF5, PEAR1, HSP90B1, TMEM50B, TPO, PODXL, EPB41L4A, CAV2,
RGL3, PLXND1, LUC7L, TG, RHPN1, SOX18, KLHL14, PLA2G6, PCAT19, SLC26A7, GALNT18, MMRN2, LRRC32, TM4SF18, LINC00896, SHE, PBX4, TMEM255B, AFF1, SH3BP5-AS1, PML, MMRN1, ENG, VEGFA, PLPP3,
ZBED2, EPAS1, PRKX, PREX2, ANO2, TCF7L1, IRF3, SCRN2, TDRP, EMCN, SNRK, TSHR, TGFBR2, SLC5A4, S100A13, CASP4LP, SLC5A8, RAMP3, WDR6, AFAP1L2, HNRNPH1, STEAP4, ZNF676, DIPK2B, GIMAP7,
ACVRL1, MYCT1, F2RL3, WDR27, ACIN1, ZNF366, MIR3907, ZFP36L2, CDH5, HEMK1, EXOC3L1, ENTREP1, TBCD, PKN3, RAPGEF3, MHENCR, RAG1, MSANTD2, ARHGAP31, STARD8, BTNL9, NRP1, SPRY4, FAM111A, IL15RA,
GARRE1, PCDH12, AHSA2P, DDX17, HHEX, ST3GAL1, HYAL2, SLFN11, GSDMD, LRP2, GGT3P, NOSTRIN, CYGB, MAN2C1, ZMIZ1, RASSF4, GNA14, HEG1, TAMALIN, PRKCH, GGT2P, RASIP1, RMST, IL15, CYYR1,
ERG, SRSF4, SLCO2A1, PHYKPL, SEMA3D, TMEM44, UTRN, ASXL1, ADGRL4, CLEC14A, SLC12A4, CCL21, RBM19, NEAT1, GPC3, EFCC1, FGD5, RAMP2, CCNL2, SRSF5, TNS2, APOL3, WDR86-AS1, FAM162B, PLA2R1,
SH2D3C, HIRA, EPOR, ARHGAP6, ZNF160, SNX1, TAF1C, ITSN2, PSMA3-AS1, AGRN, FOXE1, ADGRF5, EGFL7, RBM39, TINAGL1, PTPRB, PAX8, ROBO4, HSPA12B, DDX56, ST6GALNAC3, CALCRL, CDC37, WNT11, RBM17,
NR1H3, ZNF804B, ENOSF1, KANK3, PLVAP, GRK1, PRTG, GGT5, SDC2, PLEKHG4B, FAM167B, LINC01508, ANKRD20A8P, LIPG, NOTCH4, KCNJ16, PKHD1L1, USHBP1, CLK2, VEGFC, GIMAP6, NKTR, SNTB2, PDGFB, RALGAPA2,
CTSB, RGL2, TAOK2, RAB11B, NKX2-1, MBD6, HOOK3, SLC26A4, NHERF2, CLN5, PTPRM, RHOJ, ADCY4, TSPAN4, NKX2-1-AS1, CDCP2, SLC25A29, LINC02036, ARHGEF15, FLT1, ZNF354B, SPRY1, PLEKHG1, SCARF1, CCNL1,
CDK10, FNBP1L, TEK, CAVIN2, SALL4, LDB2, ABCD4, TMEM204, VWF, DDX39B, PDE8B, CLDN5, PCED1A, TMEM243, CPQ, ETS1, BCL6B, IYD, ZNF486, CLEC1A, CRYGN, SFTA3, HDAC7, S1PR1, TRIB1

Kinase: FLT4 (fms related receptor tyrosine kinase 4)
